Organism: Homo sapiens
Source: ChEA3, Enrichr query co-occurrence library
Content: the 300 genes that most often appear with the factor in gene lists submitted for enrichment analysis

Co-occurring genes (298):
PXDN, AURKB, EGR1, SERPINH1, LRIG1, CCND1, DDR2, BHLHE40, SOX4, NCOA3, MDK, CCN1, FSTL1, ID3, COL4A1, MARCKSL1, TINAGL1, IGFBP4, HOOK2, COL4A2, FN1, VIM, IFITM3, MFGE8, CCN2,
SPARC, FOS, DBN1, DLEC1, COL1A1, ID1, CELSR1, THBS1, TOP2A, DDAH2, COL18A1, ADAMTS1, SERPINE2, PTP4A3, UHRF1, NREP, BIRC5, HSPB1, F2R, DPYSL3, CDKN1A, FSCN1, GJA1, IGFBP5, MMP14,
DDIT4, LGALS1, FANCA, CDC20, HMGB2, VCAN, TNC, MYL9, LOXL2, ITM2C, NES, FZD2, UBE2C, CAV1, SOX9, COL5A1, SERPINB8, TGM2, PRC1, CCNA2, AKAP12, CSRP2, COL5A2, IGFBP3, VSIG2,
EMP1, TAGLN, ACTA2, RRM2, NOTCH3, MCM5, CDK1, COL1A2, MMP2, TPM1, JUN, FGFR1, SGK1, ZFP36L1, GATD3, CXXC1, CAVIN1, ID2, TGIF1, MFAP2, NR2F2, NRP1, NT5DC2, DUSP12, CXCL12,
MYC, NID1, FBLIM1, COL6A1, AXL, IGFBP2, MEX3A, NFIB, TGFBI, AHNAK, CDCA7, COL3A1, CALD1, SFRP1, TXNIP, MCM6, PCOLCE, MLF2, CCNB2, TAGLN2, PDLIM7, PCDHB16, ARID4A, CHEK2, MKI67,
GJD3, MCM3, BGN, CD44, MEST, CCND2, TIMP3, FBLN1, PPIC, EPHB4, PRSS23, CNN2, APOE, PLK1, CCNB1, GPX8, IER3, AJUBA, MCM7, TGFB2, FLNA, CYP1B1, ETV4, TPM2, FOXM1,
CNN3, TGFB1I1, BASP1, GDF15, GRB10, TUBB6, NOTCH1, CTXN1, TK1, FST, PKN1, COL6A2, DUSP6, PHGDH, SERPINE1, HMGA2, RHOC, TUBA1A, PTK7, PRKCSH, IFITM2, ECT2, CDH11, CMTM3, PDGFRB,
S100A4, TIMP1, CTDSP2, KLF4, EPHA2, MCAM, AIF1L, DPYSL2, TIMP2, PBK, BTG2, TCF7L1, PHLDA1, TFPI, GBP2, PHLDB2, PMEPA1, ANXA3, ENC1, EFEMP2, LGALS3BP, POLR2D, SULF2, SMOX, HSPG2,
FADS1, SCARA3, SMIM29, TNFRSF12A, PALLD, RAB34, CCL2, ANXA2, MYH10, MYOF, KRT18, HHAT, CSTB, TUBB2B, LAMB1, LAMA5, MYO1B, TM4SF1, STMN1, DHRS3, TMEM98, TUBB2A, CXCL10, MGST1, ACTN1,
FERMT2, PSAT1, FLNB, SOCS3, CDKN1C, PLAU, SERPINF1, TEAD1, LGALS3, IGF2BP2, MELK, NME4, FHL2, PGF, CRABP2, FBLN2, KLF2, PXMP2, S100A6, LAMC1, KIF2C, IGF2, LMNB1, PLOD2, MSN,
ISYNA1, CDCA8, SOX11, PLAT, CKS1B, BMP4, CD9, EFNB2, CKB, MYLK, RCN3, NUPR1, YAP1, KRT8, JUNB, KLF6, ITGA5, TPX2, PDGFRA, TGFB3, WWTR1, MGP, ADM, SLC16A3, RHOBTB3,
COL6A3, NUSAP1, KIF20A, NR4A1, EFNA2, RAI14, DNPEP, ATF3, ZFP36, PLK2, THBS2, CRIP2, HMGA1, SLC2A1, PTPRF, ADGRG1, COL12A1, CD24, FLNC, COL4A5, DAB2, PLAUR, KIF23

Transcription factor: TEAD2 (TEA domain transcription factor 2)
